Disease: ovarian germ cell cancer
Species: Homo sapiens
Database: Alliance of Genome Resources disease annotations
Description: An ovarian cancer that originates in the germ (egg) cells of the ovary.
Identifier: DOID:2156
Synonyms: germ cell neoplasm of ovary; germ cell tumor of ovary
Parent terms: is a ovarian cancer; is a germ cell cancer
Evidence codes: IEP expression pattern

Associated genes (1):
- SALL4 (spalt like transcription factor 4): marker, IEP PMID:19295406
